negative regulation of chemokine (C-X-C motif) ligand 1 production
Homo sapiens, Gene Ontology annotations

Any process that stops, prevents or reduces the frequency, rate or extent of chemokine (C-X-C motif) ligand 1 production.

Identifier: GO:2000339
Synonyms: negative regulation of CXCL1 production; negative regulation of KC production; negative regulation of keratinocyte derived chemokine production; negative regulation of SCYB1 production
Parent terms: is a negative regulation of chemokine production; is a regulation of chemokine (C-X-C motif) ligand 1 production
Regulates: negatively regulates chemokine (C-X-C motif) ligand 1 production
Aspect: biological process
Evidence codes: IDA direct assay

Complexes and other annotated entities (1):
- hsa-miR-155-5p: involved in, IDA (occurs in dendritic cell; part of response to lipopolysaccharide) PMID:19193853
